PMC7500592-pone.0239551.s001.xlsx-L48 up-DEG L48 Up-Regulated
Homo sapiens, Enrichr library Rummagene signatures

Study: PMC7500592
Set type: gene sets mined from supplementary tables of open-access papers
Resource: https://rummagene.com/

Labelled up (318):
ACSL1, VXN, KRTAP1-4, FAM90A1, SLC7A8, ATG14, PIM1, PPARGC1A, ABTB1, MCOLN1, FBXO32, BORCS7, KCNJ2, ATP8A1, GUCY1A1, CPEB2, ISM1, TTPAL, JAK2, NR2F1, CEMIP, ACADSB, CDH7, DELE1, BMPER,
NMB, VDR, VPS8, SEMA6A, PDXK, FAM90A14, GPR137B, WASHC2C, KCTD21, EVI2B, FOSB, FOXN3, ID2, ABCA5, FOXRED2, MMP10, RBM19, RGL1, CSF3, SEMA6C, CNIH3, ITGB3, CDH11, GEM, LIFR,
PPP1R36, DLX2, STX3, MCF2L, SLC1A3, AMDHD2, TMEM255B, ADHFE1, PDP1, KCND2, RABL2A, NR4A3, SPINK1, RHOB, RPS6KA2, NOL8, TRMO, FAM90A2P, CLVS2, RNF144A, PREX1, TLE1, FAM90A17, ARHGEF3, UCN2,
INSYN2A, CITED2, PTGES, PLEKHM1, THG1L, LSS, FAM90A7, ACKR3, FAM90A9, ITFG2, TSPAN12, YPEL3, ROPN1L, RYBP, FAM90A8, PACS2, TBC1D7, BEX1, MAFB, CAMK2N1, WDR31, DUSP4, CLCN7, IFITM10, KCNH1,
DUSP10, LPCAT2, PPM1L, USP11, MAFK, CBLB, MCOLN2, BCL11B, MYO1D, WASHC2A, FJX1, OLFML2B, CADM2, KDR, CHRM3, IZUMO4, EYA4, PPP1R12C, ZCCHC2, SLC19A3, JUND, CHI3L1, ZNF521, TGFBR1, FAM90A5,
CLBA1, GNPTG, IGFBP1, CSTB, QTMAN, PLD1, CNNM3, CRHBP, DUSP6, SGK1, NPC1, LAGE3, AMPH, EPAS1, PDK4, NPC2, RPS6KA5, YPEL1, CTNS, FNIP2, NEU1, AP3B2, NOP56, KRTAP1-3, SMG1,
NOA1, KRTAP1-5, APBA1, PRKAR1B, SNX30, OTUD1, EVC, FAM90A27P, PTX3, ITGB8, FOXC1, ANKRD29, CREBRF, SNX9, FMNL2, BPIFC, GPNMB, IGF1R, FLVCR2, CCL20, CERT1, ITPR1, NR4A2, KLF2, SH3PXD2B,
EVI2A, TRIB1, FAM90A13, SYN1, GDF15, ZCCHC14, GPCPD1, PRKAR2B, TRIM66, MANBA, FAM90A16, IRS2, PHC2, RASEF, KLHL21, FAM50A, INHBA, FAM13B, CCN2, IQUB, ARHGAP27, MMP14, TPCN1, SLC6A8, PPP1R15A,
IQCN, TMEM131L, SLC16A6, FOXO1, CTC1, BBS1, SLIT2, SMAD7, DEPP1, LURAP1L, CCN3, GATM, PGPEP1, BRI3, SLC23A2, BEX2, SPSB1, TMEM150A, HTR5A, FOXC2, DNAJB9, SIK1, FBXO44, DOCK4, IDUA,
SLC44A5, ADAMTS5, PCBP3, RABL2B, TMOD1, PTGS2, ERMAP, MXI1, ARRDC3, RCOR3, MIMS2, FAM90A15, FAM90A19, FAM90A23, DNAI4, DKK1, FAM90A22, ARL4C, IL6, FOS, ABRAXAS1, SPRY1, GPX4, INKA2, SLC4A2,
MMP15, RRAGD, GPR84, STX1A, BAG1, PKD2, KRTAP1-1, APBB3, ADGRA3, SPRY2, FAM90A18, ANKRD1, TMEM132A, METTL27, PPP1R14C, ADM, TOP1MT, IL36RN, TRIM33, NPTXR, TBC1D2, DSEL, CYP20A1, FAM90A26, KANSL1L,
MMP3, PXDN, CRYM, LIN7A, SH3BP4, SMOC1, PIM3, CLN6, FAM110B, MMP1, H1-0, MOSPD1, NABP1, GRIP1, MREG, SECISBP2, CCDC93, B3GALT1, AKAP3, RCBTB2, HK2, POLR1E, PPP1R37, MAN1C1, RETREG2,
SKI, FAM90A20, TMOD2, SLC35E3, TRPM7, ARHGAP20, MCRIP1, FBXO9, SMIM29, FAM90A12, PCDH17, WDR19, CYTH3, FAM90A24, GPS2, FAM90A10, IFT88, GRN
